# growth hormone receptor signaling pathway via JAK-STAT

Organism: Xenopus tropicalis
Source: Gene Ontology annotations
Aspect: biological process
Evidence codes: IBA biological aspect of ancestor; IEA electronic annotation

The process in which STAT proteins (Signal Transducers and Activators of Transcription) are activated by members of the JAK (janus activated kinase) family of tyrosine kinases, following the binding of physiological ligands to the growth hormone receptor. Once activated, STATs dimerize and translocate to the nucleus and modulate the expression of target genes.

Genes annotated directly: acts upstream of or within, IEA | involved in, IBA (4):
- jak3 (Janus kinase 3 (a protein tyrosine kinase, leukocyte))
- jak1 (Janus kinase 1 (a protein tyrosine kinase))
- jak2 (Janus kinase 2 (a protein tyrosine kinase))
- tyk2 (tyrosine kinase 2)

Genes annotated directly: involved in, IBA (4):
stat3.2, stat3, stat5b, stat6

Identifier: GO:0060397
Synonyms: JAK-STAT cascade involved in growth hormone signalling pathway
Parent terms: is a growth hormone receptor signaling pathway
